Organism: Homo sapiens
Source: Harmonizome dataset Pathway Commons Protein-Protein Interactions
Set type: interacting protein
Association: protein-protein associations from low-throughput or high-throughput protein-protein interaction data
Measurement: association by data aggregation

Genes (2):
UBC, NGB

Set: ATP1B2
ATPase, Na+/K+ transporting, beta 2 polypeptide. The protein encoded by this gene belongs to the family of Na+/K+ and H+/K+ ATPases beta chain proteins, and to the subfamily of Na+/K+ -ATPases. Na+/K+ -ATPase is an integral membrane protein responsible for establishing and maintaining the electrochemical gradients of Na and K ions across the plasma membrane. These gradients are essential for osmoregulation, for sodium-coupled transport of a variety of organic and inorganic molecules, and for electrical excitability of nerve and muscle. This enzyme is composed of two subunits, a large catalytic subunit (alpha) and a smaller glycoprotein subunit (beta). The beta subunit regulates, through assembly of alpha/beta heterodimers, the number of sodium pumps transported to the plasma membrane. The glycoprotein subunit of Na+/K+ -ATPase is encoded by multiple genes. This gene encodes a beta 2 subunit. Two transcript variants encoding different isoforms have been found for this gene. [provided by RefSeq, Dec 2014] (NCBI Entrez Gene Database, 482)
Link: http://www.ncbi.nlm.nih.gov/gene/482
